microRNA set: Ski complex (GO:0055087)
Species: Homo sapiens
Database: miEAA, GO Annotations indirect mature

microRNAs (27):
hsa-let-7e-5p hsa-miR-127-5p hsa-miR-4482-3p hsa-miR-144-3p hsa-miR-222-3p hsa-miR-155-5p hsa-miR-421 hsa-miR-641 hsa-miR-3617-5p hsa-miR-1-3p hsa-miR-221-3p hsa-miR-3190-5p hsa-miR-544a hsa-miR-582-5p hsa-miR-6504-3p hsa-miR-3922-3p hsa-miR-377-5p hsa-miR-186-3p hsa-miR-5701 hsa-miR-4475 hsa-let-7c-5p hsa-miR-1301-3p hsa-miR-92a-3p hsa-miR-3176 hsa-miR-6892-5p
hsa-miR-101-3p hsa-miR-545-5p
